positive regulation of protein catabolic process (GO:0045732)
Danio rerio, FishEnrichr library GO Biological Process 2018

Set type: genes annotated to a Gene Ontology biological process

Genes (25):
hecw1b, apc2, itcha, smurf1, asb5b, nedd4a, vipb, hecw2b, cdkn1bb, arel1, oaz2a, wwp2, cdkn1ba, asb5a, oaz1a, wwp1, nedd4l, itchb, asb11, oaz2b, smurf2, uqcc2, oaz1b, vip, hecw2a
